# Opioid proenkephalin pathway

Organism: Homo sapiens
Source: PANTHER Pathway, Enrichment Map gene sets

Genes (22):
GNG12 ADCY7 GNG8 ADCY2 GNB4 GNAI3 GNG3 GNG4 GNG7 GNAI1 PDYN GNB1 GNB5 GNB2 GNB3 GNGT2 GNG5 GNG10 OPRD1 PENK GNAI2 GNG2

Identifier: P05915
